GO term: exon-exon junction complex disassembly
Species: Rattus norvegicus
Database: Gene Ontology annotations
Description: The disaggregation of an exon-exon junction complex into its constituent components.
Identifier: GO:1903259
Synonyms: EJC disassembly
Parent terms: is a protein-containing complex disassembly
Aspect: biological process
Evidence codes: IEA electronic annotation; ISO sequence orthology

Genes annotated directly (1):
- Pym1 (PYM1 exon junction complex associated factor): involved in, IEA; ISO
